FGFR3 (fibroblast growth factor receptor 3)
Homo sapiens, KEA3, HIPPIE library

Content: binding partners from HIPPIE

Interacting proteins (83):
CDC37, WWP1, STAT1, RPL8, SOCS1, SH3GLB2, CSPG4, CBL, CCN2, FGF2, SOS1, STAT3, CBLC, SRPK2, ATF3, SMURF2, SOCS3, FGF17, FGF3, EPN1, FGFR3, FGF19, ARRDC3, SNX11, KLB,
NECTIN1, FGF6, HNRNPL, RPS6KA3, SDC2, FGF9, BORA, GRB2, HEXIM1, NEDD4, GTF3C1, NDUFS6, FGF12, ANOS1, SMG7, EPN2, EPHA4, RNF41, TRAF6, SH3GLB1, HSPA8, FGFR2, FGF23, FGF7, CTSK,
LARP7, HSPG2, SH2B1, HSP90AB1, FGF5, KRAS, NEDD4L, CCDC17, RADIL, CDC50B, KRT8, FGF18, CHGB, FGF10, SH3GL3, HSPA4, FGF1, SH3GL1, GPSM3, FGF4, HBZ, PTK2B, CBLB, SLC25A6, HSP90AA1,
FGF8, POLA2, FGF13, PKM, MDM2, ILKAP, RNF130, ARAP1
